Organism: Homo sapiens
Source: ChIP-Atlas target genes
Method: ChIP-seq peaks within 1 kb of the transcription start site, averaged over public experiments; at most 1,000 genes are listed

Genes ranked by mean peak score (1000):
NKIRAS1, NR1D2, GET4, NPAS4, KAT5, PLD6, LAMP1, RALGDS, CDK4, AGAP11, NR1D1, IQSEC3, CLCN7, XKR7, HTR5A, GLRA1, P4HB, ATXN2, CELSR3, L1CAM, MTRNR2L2, CRY1, NOL8, CENPP, ILF3,
EPHA10, RAD9A, IFT38, MTRNR2L8, SCAF11, HPS5, GTF2H1, WASHC2C, PIP4P1, TIMM22, CAMKK1, TMEM185B, RAB37, ANKRD12, CPLX2, SPNS1, SNRPE, MAPK8IP2, TRAPPC6A, BLOC1S3, SCRT1, SST, TMEM116, ERP29, NR6A1,
WDR62, THAP8, PER2, SYNRG, ARID4A, CYB5R4, COMMD8, AVPI1, RNASEK, MAP4K1, EIF3K, ZNF84, BMAL1, PGP, SLC35A5, ATG3, TBCEL-TECTA, TBCEL, DPH1, SNRPA, ACTMAP, BARHL1, BAX, CHGB, PTPRN,
CCDC107, EPB41L4B, HOXC13, KHDRBS1, NPTN, ZNF292, G6PC3, MPND, MAPK6, CNOT1, AP3M2, LHFPL5, VGF, SERPINE1, CDIP1, TRAPPC2L, GALNS, VPS33A, DOLPP1, SNAP25, DVL2, KDM4C, UBE2Q1, PUM2, MTHFD1L,
HES3, GRM1, MARCHF8, PTPRS, TRPM7, SVOP, HPS1, HEXA, DBP, GDAP1L1, NPPB, NTSR2, VWC2L, GTF3A, KCNH6, MMP24, SUMF1, PRORP, PPP2R3C, PER3, DDX5, UTP11, OSGEP, APEX1, ANK1,
CREBRF, GNPDA1, UNC80, HPCA, ABCA3, WASHC2A, SLC33A2, SOX12, TRMO, NAT10, GJA10, STX4, PDE12, ITPRIPL2, VPS29, RAD9B, GYG1, TYW2, UBALD2, SLC25A13, PLD3, C19orf47, CCDC86, CHRNB2, PPP1R3C,
CIART, PMS2, AIMP2, UTP18, MBTD1, PCGF1, OGDHL, WDR36, STMN3, MRPL40, HIRA, WDR74, PLEKHG2, TBCB, POLR2I, NEURL2, CTSA, AMDHD2, PDE1C, NME1-NME2, NME1, CPEB1, VPS26A, SLC12A5, SRRM3,
SLC33A1, RPL27, ITFG2, CHGA, SEZ6, CRY2, RPUSD4, SIRAL1, COPS7A, MAP2K7, KPNB1, NOC3L, AP3B2, ZNF57, MTHFR, GRM2, CLCN6, SCRT2, DFFA, CRH, CCDC92B, UBE2B, CDKL3, TRIM8, COMMD9,
LONP1, CATSPERD, H2BC12, H2AC12, HES4, AKR1E2, NTMT1, DNPH1, SLC39A3, AP5Z1, SERF2, CPNE9, ZBTB35, ARFGEF2, GAA, EPM2A, PDE4C, AATF, RPP25, RBM28, NRSN1, RSAD1, ACAD9, NDUFAF5, ESF1,
NUCLEOLIN, KCNH4, EPOP, CHRM4, KCNK12, TBK1, RANBP3, KHK, OSGIN1, SUPV3L1, NUDCD3, DDX3X, UBAP2L, MARCHF4, H4C12, LTAP1, SECISBP2, KMT2D, DNAJC6, CCDC85B, S100A8, PGBD5, RAD50, RNF130, SCAP,
HDAC2, GGA2, ZFYVE27, SCGN, SPG21, PIK3R3, ALDH3B1, HEMK2, SENP8, PSMD9, MYO9A, HPD, GPR78, PAQR4, ZNF280D, SMAD2, DACT3, EXOSC5, BCKDHA, MFF, PPP1R3B, RFC1, YARS1, SLC35B2, S100PBP,
TSPAN4, SLC35A4, APBB3, USP14, STAT3, KDM3A, COPS6, HRH3, EIF5A2, RUNDC3A, HS3ST2, OPRM1, DHX40, ATP6V0B, TMEM181, STX16, TMEM179, GRIA2, RRP1B, HSPBAP1, HSF2BP, HDAC4, GTF3C3, SLC7A6OS, PRMT7,
TEFM, TBC1D17, PRAF2, AKT1S1, PET117, KAT14, UTP20, PMVK, EVI5, IPO4, ATP6V1H, GPR6, CLVS1, TBC1D5, TBC1D15, ODC1, EEF2K, LEMD3, RAB3IL1, KCNB1, TBC1D13, ZNF628, MRPL45, AIP, ZNF473,
VRK3, UNC79, PSME3, BTBD7, BICDL1, SPHK1, SCG3, MSTO1, FAM227B, DTWD1, ATIC, DUSP28, ANKMY1, ZNFX1, KLF11, ZCCHC7, NDUFS3, KBTBD4, BCL7C, TRIP4, HBQ1, SDF4, B3GALT6, TPH2, L3HYPDH,
JKAMP, CFAP20, PRDX1, ANKRD36C, TSEN54, CASKIN2, POLDIP3, DPP10, TRIP6, SLC25A10, NDRG1, DDX1, CASC3, MRPL44, GTF2A1, PCK2, NRL, SNAP47, SFT2D2, JMJD4, H4C3, FOXRED2, FAM117B, DNAJC11, ZFP91,
MRM3, GLOD4, ANKHD1-EIF4EBP3, ANKHD1, MARCHF11, BNIP3, MMADHC, ARHGDIA, FUS, RPS7, LRRC59, TMEM242, SAR1B, MAPK8IP1, HEXIM1, ANKRD36, RMND5A, GDI2, UCKL1, PRMT5, ASPSCR1, MRPL36, HNRNPH1, REPIN1, NAB2,
EIF3A, ACSL3, ARL6IP1, GALNT11, YIF1A, SNX12, CISD1, DCP1A, UQCC6, PAQR7, GCFC2, CDK5RAP1, AAR2, RNF227, RANBP2, FAM163B, CCDC88C, XPO5, POLH, H4C11, SAYSD1, NUTM1, NOP10, DIABLO, COPS8,
PLEKHM3, CCDC83, SCAMP5, MIEN1, MAT2A, DHRS2, CPPED1, ID2, UNC13A, NPDC1, PRLHR, KANSL3, CLN6, LTV1, TRPC4AP, NMS, HMGA1, STK25, WDR90, COMMD1, CCT4, TINF2, SRSF3, NOP14, GRK4,
VPS25, CPQ, TOB1, HECTD1, XRN2, SCG2, LRRC58, GPR158, CCDC6, AKAIN1, SYP, OPA1, TRIM44, PBLD, HNRNPH3, PPIH, HNRNPF, NUF2, ZKSCAN2, FOXQ1, B9D1, SEZ6L2, RMND1, LONP2, IRF9,
FBLL1, ASPHD1, DCPH1, ABCC11, SRSF2, SEH1L, RPLP1, MFSD11, EIF4A3, TXNIP, THADA, HOXB7, C8orf33, ALKBH2, ZNF391, RABGGTB, CKMT1B, MTF2, KATNA1, IP6K1, DTD2, RFESD, KDM1A, INTS12, H2BC17,
H2AC17, GSTCD, RPL37A, MED23, LARP1, TSPAN10, NPLOC4, RPS26, NUP153, ARL4A, TRIAP1, THNSL1, RTEL1, RETSAT, HEATR5A, ANO6, USP17L5, USP17L30, USP17L29, USP17L28, USP17L27, USP17L26, USP17L25, USP17L24, CCNL1,
DSTYK, ZNF468, WDR89, TDRKH, NDUFAF1, TM9SF1, POLR3D, NFX1, CCNC, ACSL6, TMEM169, PECR, USPL1, SMARCD2, HMGB1, DHDDS, BSN, ZNF331, RAD54L2, MRPS31, DPY19L4, CTNNB1, TK1, TIGD1, NUBP1,
MNAT1, H4C15, H4C14, EIF4E2, RPL37, OSBPL8, HM13, TOMM5, LDAH, EIF2B3, ZGPAT, RPS6, KIZ, H1-10, CENPA, ARFRP1, RGPD2, RGPD1, LAMTOR5, INTS5, HAGH, FAHD1, CCR7, STXBP2, SCFD1,
RPF2, THUMPD3, RSRP1, NUP54, COX16, SMG8, SAE1, RAMAC, MRPS35, LCLAT1, GID8, DIDO1, TEF, AP3S2, TMEM121B, PLCH2, NSG2, HNRNPC, WDR24, UTP3, LRRC37A3, E2F6, WTAP, SOD2, PC,
GOT2, CALM1, ZFPM1, XKR9, TMED1, RGMB, PAXBP1, LACTB2, RABGGTA, MYLIP, MOCS3, IST1, DPM1, BMS1, ATL3, SUPT3H, CDC16, RPTOR, NPRL2, EXOC2, CYB561D2, TACO1, RPL12, LRSAM1, COPS7B,
SYNJ1, POLR2J3, KDM4A, HAPSTR1, UCP2, SLC25A26, PIGW, PCBP2, MYO19, GRIN1, GDAP1, DUS1L, DISP2, SSNA1, RPS12, CITED2, ANAPC2, TUBD1, SGTA, RPS6KB1, RBM18, POLI, MRRF, MITD1, CWC25,
CDC27, TRAF6, TBC1D19, SERPINA1, RAG1, KNL1, FAM237A, DCAF10, TWNK, TMEM106B, SLC25A21, OPLAH, NPM1, MRPL43, DHRS4L2, ATP6V1B2, ZNF248, MRPL21, MC1R, IGHMBP2, FAM133B, SRP54, SF3A3, RPL31, RNPS1,
PPP1R3D, FAM217B, DHRS4, SREK1IP1, SLBP, FTL, DUSP1, CWC27, BRMS1L, ALKBH3, SLC35A3, POLE4, MRPL58, MLXIP, MAP2K2, GPRC5B, GBE1, SRSF1, SIRT4, CLK1, AXIN2, TSLIG1, TRIM67, RBBP4, NDUFAF3,
MED31, GABRD, ELOVL3, EAPP, DUS2, DDX28, DALRD3, C17orf100, TMEM208, SPRYD4, SNRPD2, SLC16A1, QPCTL, FBXL9P, IARS1, FAN1, DDX19B, BTG1, ALG13, AARS1, SYN1, SGO1, LUC7L2, FMC1-LUC7L2, FMC1,
FAM53C, DRD2, CTXN2, CDC25C, C4B_2, C4B, ZNRF2, YAE1, SLC44A1, SKA2, RNH1, PRR11, FOXJ3, CDKN2C, CSTPP1, TRDMT1, SLC39A6, GPHRB, EBAG9, DRG2, AGMAT, TNFRSF21, SLC7A5, MOB4, GADD45GIP1,
DHX9, TMEM101, SPTSSA, SNRPB, SLC38A2, PPARD, MTHFD1, GINS3, FRA10AC1, SPPL3, MRPL3, IKZF3, COQ8A, CHKA, ARID1A, ZC3H6, YPEL1, SC5D, RAD23A, QKI, PODXL2, MCAT, GRN, EIF3E, CUTA,
COX14, MBTPS2, GTF2H2C_2, GTF2H2C, EXOSC6, CSTF1, AURKA, TBL1X, SNRPG, SMPD3, FANCL, DNAJC2, DDX56, NSFL1C, KIF16B, CIAO2B, CES2, BABAM1, ITPRID2, GPATCH1, DNAH14, COBLL1, AARS2, ZNF165, TMEM186,
SRSF6, RFXANK, PPIA, PMM2, NHLRC1, MRPL39, GTF2H5, GLS2, DNMT3A, CPNE4, C3, BORCS8, IFT70A, TMEM230, TANK, METTL9, HLF, DYM, CHD8, BFAR, ZC3H12A, VPS11, SPOP, SNX5, MGME1,
INO80B, H4C2, DPP7, DENR, CDC42, UVRAG, TMEM18, SMC3, RIF1, PPP5D1P, NUP188, DOLK, CALM3, AEBP2, TTC32, TAF5, SGK1, PIGL, NSUN5, NCOA5, LACC1, KLHL12, GTF3C5, CCDC122, AGK,
TMX3, TM9SF4, REXO4, PNN, MVD, HSP90AB1, CRBN, CCDC102B, CAPN7, ARL5A, SLX1B, SLX1A, RPS27, RHOB, RBM12, PTGES3, PBRM1, MTMR9, HSPA1B, GOPC, GNL3, GEMIN5, CPNE1, BOLA2B, BOLA2,
ATF2, AKR1C1, ZZZ3, WBP2, STX18, SLC35F5, RPL28, RCCD1, PTBP1, POLG2, DNAJC27, CCDC126, ACYP2, ZSCAN9, SRP68, JRK, ITGB3BP, INSR, HIRIP3, EFCAB7, C9orf85, ANP32E, ABHD17B, TTI2, TOB2,
TCFL5, RSPH3, RPL19, RPL10A, PGRMC2, MLLT1, MAGOH, DNAJC14, ZNF770, ZNF302, RAP2B, DDT, UBC, TSEN15, DYNLT4, SETD9, OR1E1, NCKAP5L, MST1, MDP1, KIAA1958, HTR1A, CCDC24, HSDL2-AS1, BTBD19,
ATXN1L, SNF8, PTMA, PTDSS1, NAA38, MTERF3, MIS12, LARS2, ESYT3, EIF1AD, EEF1AKMT2, DERL2, CYB5D1, CBFB, BANF1, AURKAIP1, ANAPC5, SHQ1, RTTN, RRAGB, PSMD7, PNMA6A, PHF20, PCIF1, DNAJC19,
CCDC59, TOMM34, THUMPD1, POLR2D, NFYC, LRRC56, USP4, THUMPD2, SF3B6, POLR2C, MRPL19, GOSR2, FAM228B, BAIAP2, ABCF1, UBE2Z, TNFRSF10D, CDC50A, RWDD1, PKM, NXF1, NEU4, METTL1, GDF15, EEF1AKMT3,
DDIT4, CALCOCO2, C17orf75, ZBTB9, SF3A2, PLEKHJ1, PDHB, NDUFC2-KCTD14, NDUFC2, MSL2, M6PR, KLRG1, DNER, BCL7B, TSR3, SPG11, SELENOP, RPL32, PSMD3, PHF3, NDUFB6, NAPA, LRPPRC, HMGCR, GTF2B

Factor: NPAS2 (neuronal PAS domain protein 2)
